Transcription factor: AT1G19210 (part 3 of 3)
Species: Arabidopsis thaliana
Database: AGRIS AtRegNet

DAP-seq targets, PMID 27203113, continued:
AT3G27110, RECQL2, AT2G37140, AT2G21230, MIND, CHIA, AT4G24610, AT1G75360, AT5G44680, RSL2, AT3G62710, AT4G31810, MEE21, AT1G76920, KUF1, BSK11, LHT1, AT4G06549, ROD1, KCO5, MPK18, SR1, AT4G36440, AT3G54450, GA20OX1,
AT3G26770, AT1G68220, AT2G18670, AGP17, AT5G14790, RIE1, PLP8, BGLU6, AT3G48020, AT4G37250, GolS1, BBX12, WOX7, GSTF6, PDE331, AT1G49390, AT4G07390, AT5G05220, AT5G52710, WRKY7, AT4G12432, AT2G23300, smB, AT1G63580, AT1G73650,
AT4G09560, KDTA, AT3G18170, AT4G08033, AT1G55450, AT1G71710, AT5G20700, AT1G20990, AT4G34910, AT4G17070, AT1G09010, AT5G11090, AT3G25550, AT2G35910, AT2G43150, CAK1AT, AT5G25100, AT1G69252, PDC2, AT5G33387, FIS1B, HAC5, NTF2A, AT5G44925, AT2G19870,
INT3, AT3G05835, GSA1, RTNLB13, AT2G05753, AT5G46600, MAN1, AT1G47485, AT3G62490, AT3G23450, UGT74E2, AT2G42040, AT1G54680, CAM4, MGT9, AT3G22540, TBL27, AT1G16025, BTI3, AT4G31250, J11, AT2G41225, DCF, AT5G58640, DGK7,
RPT3, NAGK, AT1G78750, AT2G20350, GUN1, NAC032, AT2G43860, HB25, OPT4, AT5G49440, MEE62, OBP4, AT4G29905, AT1G12570, AT1G28700, AP2, AT1G21540, SK4, SCI1, AT5G25470, PUM14, GAUT11, AT2G03080, RPL3P, AT3G10530,
APY1, AT5G61412, ANK1, AT1G22030, AT1G56080, AT5G67090, AT5G10120, AT3G16760, WAT1, AT2G05914, ALDH2C4, AT5G54855, NHL12, AT2G32380, AT5G49555, AT1G22410, AT3G20978, AT2G19790, HVA22H, AT1G31850, AN, RKP, PRR1, AT3G14240, PCK1,
UNE2, AT1G19960, AT5G24313, MYB11, TIP2, GSTU16, AT3G06130, BGLU47, AT1G66475, FRS4, MC2, CYCA3;3, bZIP7, SRS6, AT2G04378, CSP41A, PYR1, AT1G03260, AT2G38410, AT4G17585, AT5G10370, AT3G52960, PLP3a, AT1G53440, LRL1,
AT5G07630, AT3G55350, PAA1, IRX6, XTH4, AT5G39090, ChlAKR, TFIIB, AT5G32450, PRMT11, AT1G20500, PAD2, AT5G44530, FUS3, AT2G22340, AT1G27880, AT3G46260, AGC1.7, AT4G06599, AT1G79890, AT5G64790, CYP89A2, CBL3, AT2G35460, DGR2,
AT5G21280, ERF3, AT1G72810, PPCK1, LBD29, GH9C2, AT3G09540, HKL3, GPAT3, AT2G29995, AT4G37660, AT5G15050, AT2G31018, AT5G24080, AT4G19270, DEG3, AT2G21580, AT1G20735, AT4G35510, AT5G24430, GH9B1, PHT4;2, AT4G18030, MEI1, AT1G67328,
AT4G32700, WR3, sks9, AT3G53930, AT1G22330, XTH8, AT1G33110, ARA12, AT4G33170, UGT84A3, AT5G19290, AT4G27250, AT4G40070, TIC, AT2G21960, AT5G54300, SOL1, AT1G13670, AT1G14950, AT5G10800, GTR2, AT1G31670, AT2G33690, PHOS34, LOL1,
AT1G14040, IP5PII, AT1G33860, AT3G59160, GBSS1, NP3, AT5G52490, AT3G25700, AT1G12160, AT4G11870, GA1, PUB38, SHR, AT3G23330, AT1G64618, AT4G31140, MIR166a, AT1G20110, AT3G18930, JAG, AT1G78265, CYP94B2, AT2G18360, AT2G42955, ATG8C,
AT2G48030, AT3G24780, SEC, AT3G49630, LYK5, GolS2, AT4G12050, AT1G73390, AST91, PUB12, PIPK10, NCRK, PSB29, MRL7, AT1G44542, AT2G10602, BET9, AT3G16660, PUB23, AT2G24560, AT3G61690, AT4G19420, AT2G04235, AT1G60230, AT1G13160,
CAX9, AT3G47910, AT4G00238, M17, AT1G36050, AT4G33060, AT5G47350, AT5G19970, ARCK1, AT2G27430, PP2A-1, TPP2, RABA1g, CDEF1, AT1G30700, AT2G22590, AT5G06670, KCS11, LOX4, NTT, AT5G19740, AT1G71950, PERK6, AT4G33070, EXO70H8,
AT3G30411, AT2G12040, AT4G00040, AT4G27700, AT2G45750, AT3G14800, CYP79C1, AT1G25510, NFU4, AT4G32780, AT2G22890, AT1G03240, CSLA02, DAW1, AT5G18600, AT4G13600, SPHK1, AT1G06590, HS1, CIPK12, AT2G18540, AT3G13340, LBA1, AT3G02690, IDD2,
AT4G22580, CML41, AT2G24255, AT2G07716, WDR5a, CNGC15, AT3G42180, TRS120, ACX4, DFB, CHR1, NET1D, AT1G16510, RAP2.9, AT5G37130, AT5G45290, AT2G27830, AT5G12940, AT3G18560, AT1G19480, PUB8, AT1G12500, AT5G23340, ATBETAFRUCT4, AT3G19070,
AT1G20400, LBD37, SULTR1;3, AT1G26850, AT3G60980, AT3G06590, PDCB3, AT3G09310, ABCG18, AT4G09360, AT3G55690, AT5G42092, AT1G10350, AT2G35945, AT1G77660, MUR3, AT3G12345, AT2G38100, AT1G02620, AT1G61930, MAF1, AT4G25660, AT4G30170, GLIP2, AT1G66235,
COPT3, AT2G22270, AT1G50290, AT4G12680, RLM3, TCH4, AT3G58630, AT3G07910, AT1G70200, AT3G43270, AT4G39320, AT1G14970, WRKY8, AT2G04680, CYP96A11, AT5G24570, AT4G15260, AT1G67920, NAC025, TIP2;2, WAG2, AT1G14590, AT1G67035, AT2G04580, AT2G19802,
LCR1, CSLB04, MGL, HOS3-1, RPI2, MAKR5, ABCB17, AT3G57420, MEF8, RLP11, AT2G40800, NDA1, AT1G36675, TPI, ATO, ALE2, AT3G62810, PPD6, IPT5, MRPL11, AT4G24880, CYP715A1, AT5G01010, AT5G09430, ZIP6,
CP29, ENODL19, ABCE2, AT5G17600, AT3G11760, TCP11, AT1G11930, CIPK26, SIB1, ENODL15, AT2G20060, ICME-LIKE2, BEH1, AT4G30250, AT5G67010, GORK, AT2G45040, AT4G10500, WIH1, MYB2, AT5G42840, PYL3, AT2G34190, AT1G54200, AT5G16010,
AT5G33386, OPS, AT3G59052, HIP1, GLIP6, AT5G33441, AT3G30582, AT3G63540, AT1G68670, CYP96A2, SPHK2, AT2G19572, RIC7, AT1G54440, AT1G32975, CYP710A2, AT1G31150, AT5G67050, SYP23, WAVH1, AT5G58210, HEXO3, PHT1;6, AT5G44220, AT2G02148,
AT2G05000, CNI1, AT2G33855, AT3G59350, AT2G33760, TH8, COI1, AT2G41231, AT5G24070, AT5G59130, AT3G03460, ERF6, AT4G32860, AT1G29980, ADT6, AT4G17440, AT1G62660, EXP3, AT5G53700, GCS1, AT1G60095, AT5G54165, HB-3, SEN1, AT2G45600,
AT3G24065, AT1G54095, ROPGEF1, ASPG1, AT3G06145, AT1G74640, MTA, AT3G18950, AT2G40130, NAC045, EDR1, AT1G44085, AT4G02660, PRX52, AT5G59650, AT4G17453, FZR3, RAP2.1, AT5G33402, SYP132, AT3G24480, CYP89A6, AT3G06160, AT3G01327, NIP5;1,
AT4G31136, AT4G01200, AT1G30800, AT2G15980, ACR7, INT1, AT1G71690, AT1G51550, CYP94D1, AT1G19140, AT2G15780, AT1G01540, AT3G44140, AT5G62820, ZW18, EXPA14, AT5G26850, AT5G25550, AT3G51930, SOB3, AT2G24310, PARVUS, AT2G35430, SPDS3, AT1G01305,
AT5G13310, AT1G27090, AT5G66816, AT3G55550, AT3G62820, PHYA, AT3G23750, AT3G63460, ARI1, TEL2, AT2G04220, AT2G30300, TCP4, ABCA9, AT1G76270, AT4G32378, FLS1, AT1G29640, AT1G77800, CSLD1, 4CL1, AT4G09710, MYB73, AT1G55550, AT4G28811,
AT5G45275, PLP6, FLA16, AT1G16350, DI21, AT3G43820, ENODL4, UGT78D3, AT5G37910, HCF173, LARP1c, AT5G51280, AT2G37435, AT2G20590, Tic20-II, AT1G23830, AT1G67570, AT3G49350, HAI3, AT1G44770, CINV2, AT3G02930, AT2G02870, AT1G17940, SIRANBP,
AT1G24577, AT3G01870, UCNL, AT2G28200, PERK5, AT2G13170, SADHU10-1, AT3G30710, AT3G09850, AT3G26590, AT1G29110, AT5G32482, AT4G38350, CYCB2;3, ALATS, AT2G39020, RBP47C, AT1G11360, AT4G14920, AT-HF, AT1G45110, MBD7, AT4G03460, BCAT-1, AT1G72740,
ATS2, AT3G41761, ATL43, LEA, ARC5, CRK42, CYP78A8, AT4G17350, AT5G41590, RTFL2, AT2G29660, AT2G40765, MPK20, AT1G48960, AMT1;2, ANTR2, AT3G10439, ENODL9, EDR2, MSS3, AT2G25460, BPM1, AT2G01480, ACL, AT4G21740,
AT5G60190, LIG1, AT5G18470, CYP94B3, AT5G46080, AT1G05370, GDPD4, AT3G23090, MYB3R-5, MYC2, AT2G13422, AT1G02870, KUP11, AT5G12320, AT1G19970, AT1G75600, AT1G76870, AT1G21975, AT1G36395, PBL1, AT3G51330, UNE17, NPR1, AT3G26820, AT3G22250,
emb2742, MAA3, RABA4a, AT4G22066, AT1G75050, MLO15, TT7, AT3G63360, AT1G63420, CIB1, MBD4, AT1G19110, NANA, WOX2, AT3G19330, MC1, AT5G01890, AT3G44755, ZIP2, NAC076, AT4G38140, AT4G25890, AT5G40790, AT4G08800, AT1G43600,
AT4G28240, AT4G35240, AT3G13700, AT1G70985, AT5G48710, AT5G23950, AT2G21780, Rap2.6L, AT2G39980, AT4G29020, AT5G32522, AT4G26005, AT1G09176, AT1G31780, AT5G13360, NHD1, AT3G18310, COPT1, AT5G55370, GCT, PID2, AT2G23690, AT3G20390, AT2G34585, CYP77A4,
UBP19, EBS5, AT5G39570, AT1G20816, AT3G62570, DCL1, NHL1, AT5G11460, BKI1, AT3G44150, AT1G09150, QUA1, AT3G52500, AT2G26450, AT2G37580, NAC004, MEE38, AT1G23040, KMS1, NRT2.7, PAP15, UGT71C2, AT3G57540, AT1G05650, AT2G41178,
AT1G53163, ABCI17, MYB56, AT1G70550, AT1G22350, BAC2, AT3G06240, AT2G38480, AT1G17430, AT5G23212, AT4G29870, XSP1, AT2G29210, AT4G27585, SUVR2, TPS11, AT5G53270, FBW2, NPQ4, AT1G14455, ABCC7, AT5G26960, AT4G21213, FIP2, AT5G66053,
CYP94B1, LYK4, FLA9, BGLU28, AT2G01818, AT1G10770, HDG9, AT4G34215, ASG1, AT1G49650, AT5G65290, AT5G38700, AT4G39170, PRP1, AT1G75190, LCR66, QKY, AT1G33600, AT4G29000, AT1G49140, AT1G77060, AT2G24650, AIL6, AT3G15110, AT5G24318,
AT1G44790, LOG6, AT1G30870, AT4G16550, AT3G25630, AT1G71850, CAT3, AT5G11416, GSTU5, AT4G33870, AT1G80520, AT4G38340, NSF, AT1G04280, AT2G18910, GAD4, AT1G09645, TCP17, OEP7, AT3G13662, AT2G38870, AT4G26030, AT3G50650, AT4G16563, AT5G21020,
AT1G08950, TCP9, AT1G02960, MYB76, AT1G43245, MUG6, AT4G17670, THA2, HXK2, AT4G22490, BIOF, AT1G14670, AT3G04550, AT5G62770, AT5G65100, ABCD2, NPY3, HCS1, CRU3, AT1G16905, AT1G65760, OZF1, EDL3, AT5G67290, TOC1,
AT2G35840, AT3G56890, OTP43, AT4G00225, AT1G55210, AT4G17840, MYB112, AT3G55390, AT4G33660, AT5G22080, AT5G50090, PRORP1, CYP86A1, AT2G19940, AT5G04885, AT5G11350, AT1G67910, AT5G65400, AT5G13210, AT2G27950, AT5G10390, PLAT3, AT1G49032, AT3G09060, OTP86,
AT5G48790, LUP5, WEE1, CPK16, AT3G28650, AT3G20898, GGR, ROC3, AT3G22121, AT5G07030, NAC060, AT4G21890, AT2G14605, AT2G04080, AT3G62725, AT3G10116, ERD1, APE1, AT4G26055, SIRB, AT1G53633, AT5G29070, AT5G57120, AT3G13225, EFS,
AT2G15440, AT5G47330, AT3G08920, IBR3, AT3G10114, AT3G27809, AT2G01680, NSP4, MYB99, AT4G13245, AT4G12290, EDA31, CESA1, AT2G44230, DIN10, AUX1, TLP5, AT5G20560, AT4G36580, UGT71C3, AT3G03776, AT5G56975, XLG2, ZF14, AT1G16225,
KPHMT1, ARC6, AT3G09930, AT2G11005, AT5G18320, GATL5, CYP81D3, AT3G15740, MSL4, SWEET9, AT4G39060, AT5G03890, RAD23A, KCS1, CSLD2, AT4G37895, AT1G72010, CLE7, AT2G26390, NSI, AT1G02405, BSK9, CAF1a, AT4G14165, AT1G52087,
AT3G48510, AT3G28315, WRKY18, AT5G54620, AT5G15120, AT3G31425, AT1G30600, IQD23, AT5G02650, AT1G66540, UPL2, IAA9, BEL10, CYCD7;1, FH8, NVL, AT2G09920, AT5G57710, AT2G03390, mtACP3, AT5G05020, AT1G11850, AT1G32890, AT4G02250, CIPK19,
GALS3, AHG1, AT5G66810, CRR21, SPS1F, AFB5, AT1G22200, AT5G04460, AT2G30000, EDE1, GASA2, DAA1, FRL2, AT5G25170, AT5G03140, IDD1, AT2G29670, AT4G24652, NRPE3B, LSH6, AT2G16990, TUB8, AT4G28706, AT3G29775, AT5G18220,
ABCI18, AT4G09190, AT2G46940, AT1G55410, RTV1, GSL1, ABCC4, AT2G19410, CYP78A6, AT3G54460, GSTF5, PME3, AT4G00870, C/VIF2, AT4G08450, AT3G55430, PUM20, AT3G14880, AT5G13845, IRE, AT5G35777, AT1G17410, MYB45, UGT72E1, bZIP2,
MYBR1, AT1G58120, AT4G36550, AT2G44820, AT2G37950, BGAL16, AT5G66840, CSLB03, AT1G67750, AT1G26950, ZF2, PDLP1, AGP12, AT5G47530, AT5G17830, AT1G64530, AT3G08780, AT3G49200, PIP5K6, ARGOS, CFM2, AT4G15460, ALS3, GAMMA-TIP, KCS4,
AT5G14440, AT3G04990, RPS2, NAC067, AT4G36230, CXE20, AT1G45760, NIT2, AT1G29790, MAPR3, AT4G15270, AT5G01670, GH9B18, AT1G51000, ASA2, WPP1, AT5G16235, AT1G59780, AT3G15520, ECI1, XIC, AT1G64650, AT1G68710, CYCB1;5, bZIP52,
AT3G50270, AT1G19620, AT5G16380, AT1G04480, CNGC9, MEF29, AT2G19780, AT5G08010, AT3G54200, AT2G10614, MIR167b, TPS8, PDF1.5, SGR5, AT5G65570, FMO, AT1G47930, AT5G61520, NRAMP2, AT5G61610, PAP14, ARO3, DOGT1, AT5G31752, RGXT1,
AT3G13440, AT5G61140, AT1G44191, CYP71, AT3G07090, AT5G10625, AT1G23201, AT1G64190, AT1G10040, AT1G79470, AT3G14840, AT4G09580, SEX1, AT1G78060, AT5G14900, AT5G60260, AT5G05990, ARR11, AT3G50140, AT4G31460, AT5G05550, AT1G18700, AT5G51930, AT3G01513, AT1G12440,
AT3G25240, AT3G17580, CYP78A10, AT5G64090, AT3G31955, XPL1, AT5G10320, BZO1, MKK4, AT1G23100, AT1G22470, AT5G63010, XRN4, LTP12, P1R3, AT5G58800, RABA6b, TPK4, AT3G44380, AT1G04171, AT3G10080, SNZ, AT5G01800, AT5G37790, AT1G11090,
RPT2a, AT3G29240, AT1G25570, SIR, AT1G68970, AT1G49740, AT1G50660, DPA4, AT5G54365, AT5G07570, SEC15B, AT5G01980, AT5G42050, ORC5, AT5G55340, AT2G12461, iqd17, AT5G49138, CXE12, BLI, AT4G11270, AT3G10720, DHS2, AT5G60990, AT5G16650,
AT1G12380, MEE15, CYP76C3, PTL, MIR405a, PTM, AT1G11670, AT1G52910, AT3G01750, PDCB4, ECP63, AT4G16790, SUC1, AT1G30080, AT3G45330, AT4G31890, JRG21, AT1G11915, AT1G71370, DiT2.2, AT1G50603, JAZ11, LRR XI-23, AT1G78730, CLE12,
AT5G61200, AT4G06700, AT5G01020, AT1G53370, AT5G60700, AT1G74730, NEK3, AT5G19025, AT5G60680, AT1G35420, AT3G52610, PLDDELTA, AT4G36105, AT3G25990, CHX26, TOM22-I, AT1G30070, TET6, AO1, DRS1, AAP8, TCP16, AT1G60380, AT4G24840, PERK14,
AT2G24340, COBL8, HCF243, HDG12, AT3G44620, AT1G77010, AT1G79600, HDA05, AT4G28140, AT1G36210, AT1G53600, AT3G49190, SPP, AT1G24600, AT3G15670, AT4G38250, RSR4, HK5, ADC1, AT2G21920, AT2G34210, OFP8, AT3G16200, HPR3, AT1G32415,
HMGS, ABCB9, AT1G32290, MYB57, AT2G38520, GA2OX6, AGP7, AT4G35370, GIP2, GulLO1, EXPB3, NRT1.6, AT5G13610, KNAT3, AT4G16490, WOX1, AT2G15815, ZFP8, AT5G62330, bZIP5, AT1G50920, AT5G17540, AT5G22440, TRM23, HTB1,
BCAT4, ATCTH, AT1G34418, AT3G11150, ROXY2, AT5G17670, LIL3:1, AT3G24600, AT2G47790, IDD5, CAK4, AT3G11070, AT1G72175, ALPHA DOX2, AT2G40240, FAD2, AT1G68330, NRPB3, AT3G12970, emb1796, AT1G67900, AT2G36630, AT1G20680, AT1G23030, AT4G34975,
AT5G22620, RGF6, PAB4, AT5G25800, YUC9, PRA1.B2, CEP2, LHCB4.1, PTAC13, SPD1, AT5G01210, GC1, SSR16, AT2G35900, TLP7, PUR7, TBL38, ZIP5, AT3G13227, 5PTase14, PPOX, PPK1, CTF2A, AT2G11460, RHS17,
AT4G13720, AT3G54802, AT3G21330, AT3G24927, AT1G77855, GAI, AT4G10550, CAT9, AT5G51500, GAE6, AT1G02965, AT1G80980, AT2G28920, AT1G10095, UBP20, AT1G66245, MAPKKK14, cPT4, AT2G14460, FAF3, AT3G06770, SPX1, AT3G09620, GATA9, AT1G80580,
ATGSTF13, AT3G47080, AT4G39404, UMAMIT47, PSF2, AT5G01215, AT3G01380, AT1G27210, GPAT5, AT3G54070, LAC14, EXO70H4, AT4G09649, AT2G12630, AT5G58930, AT1G11380, AT3G09915, AT4G01490, AT5G44060, FRA8, AT3G57070, AT1G58060, AT1G75000, AT2G34370, AT2G17880,
CIPK25, AT4G04990, AT3G25600, AT2G22420, SDR5, AT1G70020, AT3G60800, AT2G42450, AT4G23610, AT2G28400, AT3G56810, AT1G05310, AT3G13500, AGL28, LOX5, AT2G30560, RDUF1, AT5G66940, TIP3;1, AT5G53030, AT5G03430, CHR24, AT3G60520, AT1G23052, DIS2,
AT1G21530, ADS2, AT2G11350, AT1G15825, AT5G63370, AT1G07795, ISU1, AT1G17620, RACK1C_AT, AT5G13100, DRP3B, AT1G76170, AT2G13660, BZO2H3, ABCF1, ABCG15, AT2G28810, AT5G15640, AT3G54570, AT1G35690, AT2G21930, AT2G42485, AT2G24040, AT5G60460, BRIZ1,
AT2G12970, BUB3.2, AT3G20300, GL2, AT1G28390, AT1G35560, PUB26, ETR2, AT2G22335, HMA2, AT5G64320, TBP2, AT1G62520, AT5G09620, AT5G06520, AT3G24180, AT5G04610, PyrD, AT1G06880, AT4G29850, ENODL8, CLC-D, SK13, AT1G31450, AT1G24485,
AT4G26410, TPS02, AT2G31940, EMB3120, AT5G10760, AT5G61290, AT5G20740, AT4G28260, AT1G28570, AT4G34540, PRHA, CYP93D1, AT1G78010, AT2G40760, AT2G41550, MRH2, AT5G17500, NAKR2, MEE31, AT3G52800, HCF107, AT5G26290, MOS7, AT4G29050, AT4G22620,
DGR1, AT1G31310, AT4G38820, NAT7, AT1G31990, ATCSLA09, FLA10, GIK, AT3G50390, AT1G01810, AT5G16720, APY2, AT4G05540, AT2G26692, AT1G67650, EMB2730, AT3G03341, AT2G05812, AT5G48655, AT2G01790, EXGT-A3, AT5G38820, AT3G13780, AT1G30845, AT1G23200,
AT5G35935, AT4G19460, AT3G20640, AT4G31170, NIP6;1, KAN2, AT3G50301, AT2G24580, AT2G27080, AT4G25400, AT5G06130, AT5G33175, AT4G33140, AT2G39430, AT1G67930, MSL5, PMI1, AT5G28865, AT5G55050, AT2G19630, CRK3, PH1, AT3G27025, KAT3, AT2G22425,
AT4G00955, AXR3, RHA1A, SLK1, AT1G71000, AT5G57010, AT1G14930, TRXF2, MSI2, HSF1, AT4G29120, GTR1, UGT71D1, AT5G50740, PLPB, AT5G40150, EMB3131, XTH30, NRAMP4, AT1G49310, AT2G26600, ddf2, ATRER1C1, AT3G22160, AT1G33290,
EXO70H7, SNF7.2, AT3G02100, ENODL3, SHS1, AT3G09100, TRP1, NEDD1, WRKY47, AT4G00750, IRX15-L, FC2, HXK1, CYP81D5, AT4G12090, AT1G15450, AT5G51800, AT2G46735, AT4G26980, ELF4-L1, BAG3, RHA3B, GBF3, AT3G57580, AT1G08050,
AT4G11876, AT3G10950, AT5G52970, ATGA2OX1, AT4G07452, AT5G42110, AT3G01760, AT5G54040, AT4G38545, AT3G57157, AT1G06840, AT2G41905, MKK9, AT2G40620, AT3G31420, AT3G26580, MSI3, CYP94D2, PYD1, MAPKKK16, FRB1, PTAC17, ABCF2, YAB3, AT1G05520,
EMB3143, LHCB4.2, AT5G41810, HHP3, AT4G05556, AT5G43870, AT2G36090, GMI1, AT3G23530, AT5G14890, AT5G63630, AT1G08530, PMT5, CYP71B27, ATARCA, DFL2, AT5G35370, PG2, BEN1, AT5G61570, DFR, AT1G04330, AT3G28140, AT4G36195, PR4,
AT5G54661, AT4G17990, AT5G35090, AT5G15740, XTH31, TPPI, COR314-TM2, NCED6, JMJD5, AT3G20980, AT3G50665, EXPA5, IQD18, ARK2, AT5G53260, AT1G64600, ATA1, AT5G49600, BGLU43, NTRB, AT5G49530, AT4G13996, ORP1A, AT5G05250, AT3G51720,
AT5G58530, EGL3, AT1G01225, AT3G06040, AT3G61920, AT4G22592, ZFP1, ABO5, AT1G04500, AT2G45620, AT2G14255, AT5G11770, PHOT2, AT3G48200, WOX5, AT3G52860, AT5G51740, AT1G13310, GLN1;4, CRF7, AT1G60750, AT3G10040, ROL5, AT1G72790, AT5G39020,
AT3G50790, AT2G05810, AT4G04601, AT5G11840, AT5G62210, AT1G56100, AT4G14661, AT3G04410, GH3.3, BCB, AT4G35320, AT4G31630, AT1G51970, AT5G55060, AT3G51130, AT-HSFB2B, NAC048, AT1G69950, AT4G29030, CHX21, AT3G15040, SMAP2, HEC3, MEE48, NF-YA8,
AT5G27370, AT1G77500, AT4G35120, AGP16, AT5G14920, AT4G14260, PDIL1-3, HYR1, AT4G36010, TBL2, RA-5, AT4G32610, AT4G16150, AT5G49110, CYP71B26, AGO3, AT3G23760, AT1G07200, AT1G74510, AT4G00980, APTX, AT3G48460, AT1G45207, AT5G49060, AT1G54310,
SBTI1.1, AT5G60250, AT5G41992, GYRA, AT2G45540, AT1G59675, AT5G35100, AT3G20655, AT2G02440, AT5G58000, AT2G31590, AT5G35170, AT3G60966, AT3G27416, ACR3, AT2G03740, AT5G65920, AT1G02360, AT5G66980, AT5G62580, OMT1, CYCP1;1, AT5G50860, AT2G32970, AT1G77830,
AT1G56660, AT5G04170, AT3G52561, AT1G26660, TTL1, AT3G21790, AT4G06477, AT1G80530, AT1G48780, SAR1, PGL5, ETP1, AT1G11125, AT1G79245, GAD, ZR3, AT3G11110, MYB61, AT1G50040, AT4G36820, AT4G14740, AT1G80440, BIO1, AT3G49900, PAO1,
FBH1, ARLA1C, AT1G80180, AT5G51150, UGT74F2, AT1G77746, DJ1F, AT3G52740, AT3G48745, PWP2, CP1, AT1G71900, AT3G62200, AT4G39830, AT4G36610, AT2G18570, KAN, AT2G35765, PTAC14, AT3G14470, pPLAIIIbeta, CIPK2, NHX5, AT3G53010, EXPA9,
CSN5B, AT1G78310, AT4G23330, AT4G28405, AT3G28630, GAE3, AT5G49800, AT5G11600, AT3G27870, AT5G15620, AT1G49370, AT5G30060, AT3G02010, NRS/ER, AT5G66470, ArRABA1h, PRA8, AT1G79030, TAR1, AT5G10980, UCC3, AT1G21140, CRF8, HB23, AT3G50120,
AT5G57070, AT5G11720, POK2, AT1G71350, AT1G24610, AT1G31720, AT2G46300, AT5G56980, AT2G44930, AT3G39230, AT5G24340, AT1G34750, PDF1B, AT5G07910, CKS, LEA7, SERPIN1, AT3G16850, PHE1, AT5G47030, UFO, AT5G59790, AT1G65385, LRX3, REF6,
AT3G22560, NRT2.2, Y14, MSP2, UGT89B1, AT5G40316, AT1G53290, AT5G42220, AT4G17718, AT2G34810, AT3G04050, AT1G13390, AT3G08520, AT1G62301, DEAR2, GCL1, ABCG11, GDU6, AT1G61660, AT2G41960, AT1G03920, AT2G14400, AT4G00520, AT5G37280, CYP707A1,
LSU3, ICK3, AT4G12270, PRF5, AT2G46535, AT4G06537, AT3G11560, EMB3135, AT5G38386, PME61, CML38, AT5G43530, AT1G49750, AT2G40116, VPS46.2, AT3G28321, PS1, AT2G17043, AT3G32896, BAG5, AT1G76250, AT1G26916, AT1G11770, AT2G39415
